GO term: endoplasmic reticulum-trans-Golgi network membrane contact site
Species: Sus scrofa
Database: Gene Ontology annotations
Description: An organelle membrane contact site between the endoplasmic reticulum (ER) membrane and the trans-Golgi network (TGN) membrane.
Identifier: GO:0160258
Parent terms: is a organelle membrane contact site
Aspect: cellular component
Evidence codes: IEA electronic annotation

Genes annotated directly (4):
- CERT1 (ceramide transporter 1): is active in, IEA
- OSBPL10 (oxysterol binding protein like 10): is active in, IEA | located in, IEA
- OSBPL11 (oxysterol binding protein like 11): is active in, IEA | located in, IEA
- OSBPL9 (oxysterol binding protein like 9): located in, IEA
